# Arthritis

Organism: Homo sapiens
Source: Harmonizome dataset HuGE Navigator Gene-Phenotype Associations
Set type: phenotype
Association: gene-phenotype associations by automated GWAS curation
Measurement: genetic association by text-mining

A bone inflammation disease that involves a response to irritation or injury, characterized by joint pain, swelling, stiffness located_in joint and/or redness located_in skin over the joint. (Human Disease Ontology, DOID_848)

Genes (57):
AFF3, C5, CARD8, CCL2, CCL21, CCL5, CCR5, CD226, CD40, COL2A1, CTLA4, CYP2D6, DBP, FCRL3, HFE, HLA-B, HLA-C, HLA-DQA1, HLA-DQB1, HLA-DRB1, IFNG, IL10, IL12A, IL18, IL1A,
IL1B, IL1RN, IL2, IL21, IL2RA, IL2RB, IL6, IL7R, IRF7, ITGAM, KIF5A, LTA, MBL2, MEFV, MIF, NAA25, NLRP3, NOD2, PADI4, PARP1, PRKCQ, PTPN2, PTPN22, PYCARD, RPS6KA3,
RSBN1, STAT4, TLR4, TNF, TNFAIP3, TRAF1, WRN
